Leishmania DNA topoisomerase I (Leishm TOP1)
Therapeutic Target Database, clinical trial target

Gene: Leishm TOP1
Synonyms: Leishm DNA topoisomerase I; DNA topoisomerase 1
EC number: EC 5.6.2.2
Function: Releases the supercoiling and torsional tension of DNA introduced during the DNA replication and transcription by transiently cleaving and rejoining one strand of the DNA duplex. Introduces a single-strand break via transesterification at the specific target site 5'-[CT]CCTTp site in duplex DNA. The scissile phosphodiester is attacked by the catalytic tyrosine of the enzyme, resulting in the formation of a DNA-(3'-phosphotyrosyl)-enzyme intermediate and the expulsion of a 5'-OH DNA strand. The free DNA strand then undergoes passage around the unbroken strand thus removing DNA supercoils. Finally, in the religation step, the DNA 5'-OH attacks the covalent intermediate to expel the active-site tyrosine and restore the DNA phosphodiester backbone.

Drugs by highest clinical status
Phase 2: Sodium stibogluconate (modulator)
